[Clostridium] symbiosum WAL-14163: curated Gene Ontology annotations
Source: UniProt-GOA
Evidence codes: IDA direct assay

oxidoreductase activity, acting on the CH-CH group of donors (molecular function, GO:0016627)
- bilR (Bilirubin reductase): enables, IDA (has input bilirubin(2-); has output urobilinogen; part of porphyrin-containing compound catabolic process) PMID:38172624

heme catabolic process (biological process, GO:0042167)
- bilR: involved in, IDA PMID:38172624

porphyrin-containing compound catabolic process (biological process, GO:0006787)
- bilR: involved in, IDA PMID:38172624
